Relations of Homo sapiens GPR52 in MSigDB transcription factor motif sets, through Pathway Commons

GPR52 has its expression controlled by ESRRA; HNF4A; IRF2; LEF1; MEF2A; MYOD1; PAX4; PPARA; SF1; VDR; ZNF384.